SIN3A_HepG2_hg19_1 (part 2 of 2)
Homo sapiens, Harmonizome dataset ENCODE Transcription Factor Binding Site Profiles

Set type: transcription factor binding site profile
Association: gene-transcription factor binding site profile associations by binding of transcription factor near transcription start site of gene in cell line
Measurement: transcription factor DNA-binding by ChIP-seq

Genes, continued:
BMS1P1, NUP188, SLC25A20, SNORD45C, ANKRD20A5P, ADAT1, EXD1, CENPN, UBE2G2, TSTD2, CTDSP2, IRF3, ZSCAN12, ZNF226, ZSWIM3, CCDC34, APMAP, HELLS, MAPK8IP3, POLR1H, ZNF841, ERP29, NRSN2, ZNF283, FKBP1A-SDCBP2,
PSMB1, ALDH6A1, ACBD5, FAM177A1, SEPHS2, RAB30, BAIAP3, RPS25, HSPD1, RRAGA, FAM86EP, LOC642361, RRN3P1, SKP1, TGOLN2, POC5, SNHG9, SUPT5H, BRD9, NDUFC1, MOCS3, RBKS, YOD1, ZBED11, VRK1,
HIF1A, CEP170, UGP2, EIF1B, TLE1, ZNF490, SARM1, PIP4K2B, HSP90AB1, EIF2S2, NPAS4, C16orf86, CFAP36, HAUS2, FABP5P3, SEPTIN7P2, NOP58, SNORD101, DNAH7, RTTN, ERCC3, TTLL11, DNAJC10, MARCHF5, SESTD1,
DSP, TMEM51-AS1, MRPL27, LOC728613, PSMA3, SCLY, YWHAE, C3orf38, TAF1D, MTRNR2L3, BAD, WDR87, BBS1, MSL2, UBE3D, NDUFAF6, ELF3, SNHG10, HROB, AGT, RSRC2, CRSP8P, STAT5B, IQCH, OS9,
TSEN2, NAP1L4, UFSP2, PACRGL, SPNS1, NDUFAF5, CHCHD1, TNFRSF21, TRAPPC14, MIR554, LOC389247, TAF1A, MDC1, MRPS17, SETDB1, DNAI7, UBE2F-SCLY, DPH1, H2BC15, OSER1, ZNF460, WDR26, KIAA0753, PROSER1, UGGT1,
RPS16, SLC7A5P2, SNRPC, OTOAP1, YY1AP1, ERV3-1, CHTF8, TCTN3, HMGCR, ING1, HNRNPK, ELP4, CELSR3, TMEM267, SEPSECS, NOMO1, TBK1, DNAJB4, PMS1, RAB34, SCARNA13, DBNL, MAP2K2, SNORD48, EXOC3L1,
ODF2, MRPS16, CMPK1, GPHRA, WFDC3, SGTA, BLOC1S6, UBALD2, TMEM50A, SBDSP1, FANK1, SYS1, COPS8, GPATCH1, DNAAF1, DNAAF10, SYF2, TOP1, SYNJ2, SAP130, LOC645166, BFAR, MED17, NSMCE2, POP4,
MTUS1, SZT2, LMNB1, CFAP61, UNC50, NFE2L2, IRF2BPL, ZFP91, MPHOSPH8, SNHG32, CENPM, PEX16, GOLGA5, PCCA, ZFYVE28, TMEM129, ZBTB5, FKBP14, KLHDC10, FKBP3, MIR3179-3, NDUFA11, ERI2, BOLA2, HASPIN,
ECE2, NRBP1, EFHC1, GNPTG, ORM1, ALG5, MCM10, DAP3, TFIP11, DCK, ILF2, DDX42, RIPK4, TMEM216, TIMM10, CPEB4, UBXN6, SLC60A2, UBE2F, MCM3, BRCA2, FAM138A, MID1IP1, COX15, SPATA2,
RAD51, MOK, DOP1B, WDR81, MIR3675, FH, LOC613037, POLR2K, CNPPD1, MIR4729, RPF2, BMF, TNPO3, RPRD1B, EIF2AK3, SNORD74, CRLS1, TMEM191C, SLC25A33, TIMM17A, SPHK1, CSTF3, ARL8B, SREK1, IKBIP,
ZNF596, ECSIT, NCAPD2, ZNF286A, RPUSD4, CKAP2L, MST1L, NOTCH2NLA, TMEM41B, TTI1, CAP1, SLC2A1, POLR2J, IST1, AKIRIN2, DHRS1, DYNLRB2, EIF4H, ZFYVE26, MRPL55, APOBEC3B, CENPU, CYC1, FKBP7, MYO9B,
HNRNPH2, H2AC19, CENPW, TTC27, TMEM203, KDM5A, RCL1, METTL6, FBXL12, NFYA, GTF2H3, NXF1, PMS2P5, NUP37, SMAD6, SNAR-C2, UBIAD1, USP32, RPL38, NECAP1, ATAD5, LRRC73, TEPSIN, RUMY1, ORM2,
GTF2F2, SNHG7, SLC71A2, PDAP1, WDR12, PKP4, ZNF737, ATG3, MTRES1, IK, USO1, GALE, RASA4CP, ASB3, SLC33A1, SEMA4G, LRRC59, CHORDC1, PSMA3-AS1, CEP135, GTF2I, TTC32, TMEM186, LOC401052, CCDC47,
SOX12, SNAR-C4, NDUFAF1, SLC25A35, LSM12, ZNF417, ZNF92, HIPK3, BUD31, GSPT1, PRDX6, SCYL2, NCOA7, FAM185A, QTRT1, BRCA1, NR2F1, ZNF23, SNAR-A9, PDE6D, RFK, LOC100272217, LOC100507194, MDH1, LAPTM4A,
EIF3H, CCDC150, DAGLA, PARL, PRPF19, CHFR, MAP3K7, PPM1N, LINC00313, PRKCA, MIR636, AIMP2, DNAJB11, GALNT4, ILF3, TYW1B, CD68, CDK10, COX5B, WWP2, PTRH1, TAX1BP3, AMMECR1L, WDHD1, H3C3,
SYNJ1, SBDS, POLR2J4, CCDC57, C17orf100, MRGBP, RANBP2, ZNF252P-AS1, TRIM8, POLR1E, BIRC6, MICOS10-NBL1, GATB, NXT1, TRMT10A, MZT2B, PDXP, RRP8, H2AC6, MCCC2, HCFC2, PTRHD1, IPPK, ALG10B, CIAO1,
GPD1, CCDC97, ALG8, PRR20B, AARS2, EFCAB10, NEU1, LOC439994, BARD1, SCLT1, SH3PXD2A, UTP3, NUDT4, KIAA2013, YPEL3, MFAP3, GGTLC2, CEP89, KIF9, GGA2, NUDCD3, RBM39, EXTL2, FUBP3, EIF3I,
TXNDC11, LINC00273, SLC30A10, MTCH1, ABCC6P1, LOC100506023, ACTR6, SURF2, WRNIP1, LMNTD2, RBBP4, SORT1, CTDNEP1, NOL10, SNORD36B, VPS11, MED15, SLC12A6, SLC10A5, CDC20, CDK11A, GANC, POR, ACTN4, LOC728554,
SENP2, ATP5F1E, GTF2E1, HMGB2, TYMS, AZIN1, EXOSC8, ATF2, MIR3960, MTX1, TAF2, FOXRED1, NFX1, PLD1, LYRM4, CDC37L1, ZNF799, HGD, CCNYL1, SASS6, SLX9, SUV39H2, NT5DC3, IDI1, RTN4IP1,
CFAP418, NBPF11, ZNF142, MRPL46, LOC286059, CEMIP, ARFRP1, WWC2, PABPC1L, TMEM14C, GLDC, PEX11A, AXIN2, VAV2, ELOF1, ZKSCAN2, ZNF767P, ACAD8, DNAJC16, UBE2C, LOC100190986, SEC22B, BORA, TMEM33, FBXO22,
TSR2, TSGA10, ENOPH1, SYS1-DBNDD2, TXNDC16, PPIAL4C, NME1-NME2, ZFPL1, LZIC, USP15, GOLPH3L, EEF1B2, USP3, CENPO, SNHG29, NFIL3, INPP5D, LINC00115, ANKRD37, ZNF79, APOLD1, COPB1, LOC283922, COX7B, ACO2,
FBXO43, SACM1L, CENPS, CDK12, SUMO1, TDP1, SLC25A16, CCSAP, MSMO1, NCAPG2, RWDD1, MRPL50, ZCCHC8, HSD17B7P2, PPP2R3C, AK3, RNF40, H2AC4, VMA22, TRMT13, RPGRIP1L, TIMM9, UTP25, STX18, HLF,
RHBDD2, SRSF8, TBC1D16, MXD1, BHLHE40, ABCA1, TMEM198, DDX46, FARSB, MTRNR2L2, TRAF7, PRKAR1B, CHAC2, TIMM50, WTAP, H2AC18, HSPA9, HYCC2, SERTAD2, H2BC3, SNORA78, OSGIN1, POC1B, NDE1, RAD54B,
RNF19A, USP30, VTRNA1-2, ABT1, CHUK, MTFR1, DHRS4L2, PRPF38A, E2F8, ADSL, MPV17L2, EP400, CCT8, NDUFA13, TPRG1L, MIPEP, RNPC3, RPLP0, LOC285074, C12orf57, CCT4, MZT2A, POMZP3, TOP3A, DARS2,
MAD1L1, ENKUR, ELMO2, TECPR1, CFAP184, NFKBIB, CNNM2, PIF1, NBAS, ID1, FARP2, NUP54, TUBGCP5, RUNDC3A, RBL2, CUL4A, CYLD, LOC100507053, SLC37A4, MRPL1, GRB2, PHB2, ZNG1C, MRPL18, OST4,
RSPH14, SAMD15, SNX11, HNRNPD, GPX1, LRRC49, AARSD1, IFT46, EPS8L2, NLE1, EXOSC5, MST1P2, WDR43, RC3H2, KLHL20, PER2, WDR27, BMS1, TNRC6A, PEX3, ORC2, IFT70A, UTP23, MIS18BP1, NUDT1,
FAHD1, SYNJ2BP-COX16, ESRP2, HGS, TTC23, B4GALT3, SLC7A6OS, GPATCH11, ELP1, BIN3, SNORA16A, FKBP15, PDCD6, EFNA1, MIR4665, PTPN1, H2AC11, FAM174A, H4C14, TBC1D13, XRCC5, HSP90AA1, CFAP410, NBR2, FBXW8,
BPNT2, NCAPH, ABTB2, MIR3655, SNORD49B, SLC38A6, LGR5, ATAD3B, NOMO3, DUX4L4, ATXN1, RPL23AP7, STYXL1, PDK1, LOC554206, SLC11A2, ZNF317, LINC00240, TTC23L, TUBGCP6, PREPL, ZNF593, RAPGEF1, MIR4426, PNPLA7,
PTRH2, MGST2, PSMC2, PYCR1, SKP2, USP53, TVP23B, SLC35H1, THAP10, PRIMPOL, COBLL1, AMDHD2, HEATR6, USP47, ARPC4-TTLL3, ZNF337, RMI1, RNF151, FTL, LOC728730, LDLR, KLF10, CCDC191, RBMS1, RSRC1,
CCNG2, EIF4B, PAXBP1, ABITRAM, NBPF15, DR1, FARS2, PAXBP1-AS1, CCDC68, H2BC7, SPATA17, PIGW, DIXDC1, PCK2, KLB, GUSBP2, SIRT7, CDCA8, TMEM67, ALDOA, OXNAD1, ZBBX, FEM1C, DLG1, MLYCD,
ACOX1, PSME4, HSPE1-MOB4, HEATR1, SLC7A5, GPALPP1, TMEM183A, CRY2, ZNF837, ATAD3A, CYB5D2, C22orf23, WHAMMP2, HS3ST3B1, YKT6, TOMM6, PRPF31, SPEF1, THAP8, RWDD4, RETREG3, SNX17, PIGT, MACF1, ATP6V0D1,
SLC20A1, TCP1, SUPT16H, OR4F29, TTC16, SMC4, DNAJB13, TMEM116, GTPBP10, CCNDBP1, TIMMDC1, UQCRC2, MAFG-AS1, KBTBD6, VPS50, STRIP1, SMIM5, IFT54, TRIP12, RIMOC1, POLR3A, ZNF503, POM121, HNRNPF, NOA1,
INO80B, SERPIND1, LOC100134868, ZNF107, UFD1, F2, METTL18, LOC388242, DCAF5, STOML2, ATP7B, ARB2A, QRSL1, TAF12, NQO2, TRNT1, NEK8, PANK3, UHRF2, MAPK11, LLPH, NSUN5P2, MIR3179-1, PRIM2, ZNF528,
CA5A, TRIM23, NPHP1, FBXL9P, POLR2L, LOC100294362, UBR3, DSCC1, RANBP1, HAUS6, TOPORS, MDH2, PMS2, PCSK9, ZKSCAN8, AQP7P1, ZNF256, EME1, BRD8, SRRM3, TBCE, MMP24, SNORD25, ARPC1B, INTU,
TOX4, DDX49, C9orf43, CHTF18, SNAR-A4, NSUN3, ZSCAN16, MON1B, NSUN6, LSM1, SOX9, ULK1, LASP1, ACTR2, SNORD24, DCXR, PRXL2A, CHMP1A, EIF1, POLG, LOC440434, EAPP, TINF2, MAGI2, POM121C,
COX6B1, RTKN, RIMBP3B, ESF1, TBX3, FBXO8, FHOD1, CINP, UQCC5, NHLRC3, KIF15, CHGB, ZNHIT6, CDC37, MARCKS, ARHGAP12, CTNNBL1, PCSK4, MIR4516, FIGN, DDX55, PIAS1, NUSAP1, NEK11, ATG16L1,
E2F4, EPHA2, TRMT61A, CCNA2, TMEM9B, CEP295, XPO4, URGCP-MRPS24, ATP5MC1, RMI2, GNG4, ELL, HSD17B11, MORN2, ZNF346, PRPF6, DPH3, ZNF396, CHERP, RASSF7, DDTL, FAM86DP, URB2, TMT1A, THYN1,
FAM91A1, DOLPP1, GAK, SNORD27, SNRPG, NOL7, LOC100507373, RPS7, RBFA, PRKAG1, WDR77, HERC2P2, LOC220729, PSMD14, HIGD2A, SLC38A10, SNORD45A, QTRT2, MIR3678, MIR1915HG, MIR2861, KIF3B, ZNF181, TLK2, SYP,
RCAN1, GTF2H2, RBM6, POLR1F, MED8, KDM1B, COPE, PSMC5, CASP8, SNORA61, CCND3, L1CAM, ZSCAN30, ATG2A, MTMR4, L3MBTL2, AAMDC, HIPK1, CCNC, RPAIN, BBIP1, NR6A1, POLR1C, OLMALINC, DHX8,
CWC15, BOD1, MRPL44, ZMAT3, REXO1L1P, SIDT2, FBXO33, MTF2, PRR20D, EIF2S1, UBQLN4, SMC6, ZNF747, HPCAL1, TMEM14B, TRAF3IP2-AS1, TRMT2A, POLR2H, TACC3, STK4, UTP15, FBXO3, ANKIB1, ZNF572, TAF3,
DNAJC2, RBBP6, TCOF1, WDR11, PRR11, PDE12, TEX14, ABCB8, SUV39H1, C19orf73, CPLANE2, CD164, RPS17, HNRNPH1, ADAM10, SF3B5, TIGAR, SEMA4C, MATCAP2, CREBRF, SNORA21, ZNF556, TARS1, ZNG1E, DCLRE1B,
LOC100133091, PPP6R1, WRAP53, GM2A, ARRDC3, INPP5K, ARF1, CFAP263, SPRY4, ZNF322, DCBLD1, STK16, ZNG1B, PIERCE1, MIR659, NEK1, DHX37, KIF18B, PALB2, ASB16-AS1, BAP1, ZNF761, ZNF503-AS2, SHOC2, ABI2,
COPB2, NUP85, ANKRD20A4P, H2BC21, LSG1, ZNF598, MAK16, FUBP1, COQ10B, LOC652276, VTRNA1-1, DPP9, FAM222A, SPC25, BCS1L, FN1, LRRC28, DHRS13, BPNT1, ZNF416, SHCBP1, SERGEF, ZNF497, TSLIG1, NUDT4B,
MIR933, CDC23, MROH8, LOC100289361, PIGN, RNASET2, MIR4734, ASF1A, ZNF408, S100PBP, AKAP7, RPS28, RBBP9, CDC14A, F7, DBI, ERCC1, SART1, FBXO5, EIF2B2, ARMC7, RAB5IF, MIR3656, ANAPC10, POLH,
NRAS, NDOR1, EFL1, FOXJ3, TMX2, FOXA2, SLC39A11, LTV1, MIR320A, PIP4K2C, NME1, AXDND1, ZNF252P, RPL12, C2CD2L, WDR4, ZDHHC14, LHFPL5, METTL21A, GTF2IRD2B, TFPT, TMEM208, INSIG2, MIR484, STAG3L1,
WASHC2C, WDR1, DALRD3, CSNK2A3, DCPH1, TMEM209, RCCD1, SHC1, MELK, DPM1, PSMC3IP, PSMB7, WDCP, MRPL43, ZNF684, POC1B-GALNT4, RPUSD1, MNT, YTHDF2, ZNF766, KATNIP, FOXQ1, KIF23, ZNF487, ERICH1,
GPBP1L1, ZC3H8, BTF3L4, EEF1AKMT3, DCLRE1C, RPL11, MIR4651, H3C14, TM9SF2, SIPA1L3, LIG3, CCNE2, RTKN2, C11orf52, NDUFS7, MIR3652, RABGGTB, MOGAT3, GDAP1, CARS1, ATRIP, SNORD44, RRN3, USP9X, PILRB,
MPC1, API5, MAP3K11, CDCA3, CCDC86, COX11, SIRAL1, RRAGC, GLRX5, ERVK13-1, THADA, ZNF367, BCKDHA, KLHL21, ADAM17, LOC100507462, SDF2, SFI1, KIF24, MRPL2, RIN1, RFWD3, JAG1, RPL35A, TSR1,
MIR191, FAS-AS1, KPNA1, POLDIP3, APOL1, SLC31A1, MAFG, ASPSCR1, GMPR2, IGFLR1, GAR1, DDX11L10, POLR2J2, PMM2, HTR5A, CFDP1, UBA52, ASB1, FBXO48, INTS8, SOS1, NCSTN, SNAR-B2, GLS, TMEM126B,
PUF60, TMEM183BP, SNAPC5, IFT172, TP53INP2, SNRPA, NCBP1, ARHGAP18, FBXW10B, DRC3, ZNRF2P2, NOP56, RACGAP1, MIR3939, CFAP298, SEC11C, SANBR, C5orf34, ZNF468, EIF3D, SLC71A3P, NDUFA2, CIRSR, SNAR-B1, ETFRF1,
SLC25A32, CDK5, H2AC7, PUM3, DXO, TVP23C-CDRT4, MIR7-3, BZW2, TRAF4, AP3D1, ARFGAP1, FOXJ1, ESRRA, ZBTB6, PET100, ZNF600, SEH1L, HSD17B7, SMG7, MYO18A, MBTPS1, LOC100128164, RIMBP3C, DHCR24, PSME2,
CAGE1, PIGU, MTMR9, BRIP1, RAD51C, KDM5B, DPAGT1, NFKB2, FAM3C, RNF115, RPL23AP53, MRPL4, PPP1R13L, LOC100506713, ZNF121, GTF2A1, LYPLA2, CYBC1, SLC4A2, UBL7, BTN3A2, CCDC88A, CEP55, IPO4, TMEM43,
SLC39A14, CNPY3, IFT80, SNX4, CKMT1A, EMC6, LSM14B, HELZ, AMD1, CCN2, NBR1, SPC24, COX16, H4C11, ERBB2, SCAP, POC1A, AKAP1, OARD1, H2BP1, ZNG1F, SLC25A14, HERC1, PPP4C, CNBP,
FAM27B, RALY, HYOU1, CYTOR, PROX1, ZUP1, G3BP2, VPS72, ANKS3, PPIL2, NCDN, PTPN23, DNAAF19, ARID4A, C9orf78, SAP30, YWHAZ, MAPK14, SERINC3, ENDOV, VTA1, PRKAR1A, TMEM127, EAF1, AZGP1,
DDX50, FSIP1, URB1-DT, MLX, SLC39A3, LGALS3BP, MED25, SNORD68, DCAF13, OIP5, CCL20, ALDH7A1, MIR3180-1, NIFK, PPIL1, SHLD2, EEF1A1, OXLD1, SNORA64, OSGEPL1, ITFG1, TCIRG1, OSBPL7, UBE2B, DNTTIP1,
MIR1973, TBC1D22A, SSBP1, ZNF235, TRAPPC4, RIOK1, TMEM87A, CDR2, CCDC148, HARS1, NUP133, AP4M1, TKFC, APEX1, HCG11, CUTC, HSP90B1, DDX19A, SMN1, TAPBPL, SNORD49A, H2BC14, SYNGAP1, CFAP70, GDE1,
ANKRD36, PTMA, LTN1, SHQ1, VAMP5, TK1, RUVBL1, DCUN1D4, NUDCD2, GCDH, RHEBL1, SPRY1, NADSYN1, ARHGAP11B, CCDC144A, KRT8, PCOTH, NCAPG, WDR5B, ANKMY2, CHPT1, POLR3G, CCNB1IP1, RPLP1, TSN,
GBF1, SLC25A28, ZCCHC4, ALKBH8, NDUFAF8, SEC31A, ARFGEF2, ANLN, POLQ, MIR3189, TRAPPC6B, ZNF267, PEX13, PRR20A, PPME1, RNASEH1, FAM86C1P, SRSF7, RNF31, KIFBP, USB1, NINJ1, RABGEF1, PIBF1, ZNF69,
KIAA1586, PTK2B, GOLT1B, SMU1, POLR2B, LOC642236, GCC2, WIPI1, NOL11, MIR4453HG, LOC613038, CLCN2, FAM138B, CDT1, H1-10, DHRS4, BLOC1S1, VAT1, SCRT2, SLC35A5, FBF1, DUSP10, SMG7-AS1, KRABD5, EEF1E1-BLOC1S5,
CTDSP1, STK40, OR4F3, ANKRA2, TMEM230, MSTO1, AP5S1, UQCC6, TRUB2, VPS26B, SLC30A7, RHEB, C5, MAP3K8, GFM2, NUDT5, POLR3H, PLIN2, LRRC40, LSM3, ZBTB37, SORBS1, NANP, SEZ6L2, COQ4,
GTF2H2C_2, COX10, APOM, PIM2, KNTC1, GTF2E2, RRN3P2, KNOP1, H2BC4, HSPA4, CDK4, H3C15, DAD1, CGGBP1, ZNF431, CCDC74A, GGCX, MED20, FAM86FP, LIPT1, BLOC1S5-TXNDC5, SPCS1, ZNF823, GNG5, CIAPIN1,
CAB39, PYCR3, BRD10, MDM2, USP2, TTF1, NR2C2, RGPD8, TMUB2, MTHFD1L, RRN3P3, RBM42, WEE1, UBC, APOBEC3D, MIR1908, TRIM4, TMEM242, FOXN2, POLR2F, PHB1, SPCS2, TM9SF1, SLC38A2, KAZALD1,
RAB1A, APOBEC3G, SETX, PPIL6, MOB4, TADA2B, ESYT1, ZNF205, METTL9, FAM86B1, TEX10, DRG1, USP36, TRAPPC11, PUM1, ZNF461, BDP1, HAGH, C9orf40, OGFOD1, EIPR1, TMEM150A, UGDH, PMS2P1, IKBKG,
ZBTB10, LOC256880, SNORD58B, ZNF320, ATG4C, AGPAT3, ZNF234, SLC25A46, TRIM11, SNHG11, GPR107, POLR1G, SUGT1, RPL3, TBP, SPAG16, LETMD1, ANAPC5, UBL5, ERCC5, FLJ33534, HSPH1, RNF103-CHMP3, NEDD8-MDP1, FANCA,
PPIH, GPATCH2, CFAP69, MIA2, RPL22L1, RSRP1, VEGFA, MTMR12, USE1, CCPG1, KLHL28, HSPA1L, EDC3, WDR62, SIRT3, ZMPSTE24, FAM182B, TXNL4B, MIR4519, MIR3687-1, FADS1, FRAT2, IFT20, KIAA1143, RPL23A,
IREB2, DYNLT2, RIGI, MIR22, SNORA17A, PHTF1, EPHA10, GPT2, PHOSPHO2-KLHL23, HIGD2B, TICRR, RAD1, SLC2A8, MRPL10, PHF14, PLXNB1, DBR1, ELMOD2, ATG4A, ERI1, TGFBR2, EPCIP-AS1, SNU13, KRIT1, MAGED4B,
POLR2I, BRK1, STKLD1, CDK9, MYL12B, C2CD3, THPO, ZNF594, TMEM234, KYNU, ZC3H18, TEKT4P2, TRAPPC2L, ARID3A, SOD2, ALS2, DROSHA, GTF2H2C, C6orf120, BARHL1, INTS4, C18orf32, ANKRD20A2P, CASTOR2, SNHG20,
IFT74, ATIC, QPCTL, SNAR-A10, TMEM256-PLSCR3, ARHGEF1, DYNC2I2, CDC25A, COG8, MRPL35, CDK1, RFX1, MTRNR2L10, CYP51A1, SNAR-A14, LIN9, WWC2-AS2, CDNF, DOP1A, NUB1, SACK1D, DNAJC24, STK11IP, FZR1, PLK4,
NEURL2, TRMO, LRRC57, VAC14, MIR4521, HCN3, SMARCAD1, TMED5, DNAJC9-AS1, PHF5A, VASN, FBXO25, CEP112, MRM2, NSL1, SRFBP1, LRRC37A3, CDIN1, ITGB3BP, BBS12, LOC100093631, PPP4R3B, CAMKMT, MTAP, SLC25A4,
AP3B1, THOC3, ANP32E, ADCK5, SSBP3, FAM76B, WDR6, SPACA9, ARSB, MIR1281, MIR3615, MTRF1L, IP6K2, LINC01011, HMGA2, POLR1A, SIX5, ALB, SNAR-A11, MPV17L, MTRNR2L4, RNF122, ZNF519, NEMP1, HSPE1,
XPC, CDKN2D, NCOA4, SNORD42B, ZNF614, SLF2, ATAD2B, DLAT, TCP11L1, EFCAB14, TSLIG2, MAN1A1, NT5DC2, KIF20B, FYB2, AK8, TPH2, DIS3, H2AC14, DDX10, HYKK, SPAG4, ETF1, STC2, PANK1,
LCMT1, SNHG1, ATF6, KNL1, RAP2B, WDR74, CREB3L4, HPCA, BANP, RGPD5, WDR90, BCL2L11, WHAMM, SLC30A6, PDXDC2P-NPIPB14P, CDC45, RWDD2B, TPRA1, MRPS11, TOMM40, LRRC14, MRPL41, ARHGAP11A, ATG13, NSF,
SLC39A4, TEDC2, GOLGA6B, HSD17B2, ZNF529, SNRNP40, SNAR-C3, ZNF845, HNRNPA3, GUSBP3, RPS27L, CSTF1, ANKZF1, INSR, FBXL20, EXOC5, NDUFS1, EXOSC9, CARF, ITIH3, ZNF724, ALG3, GUSBP4, ZNF441, ELOVL1,
ASH1L, TFDP1, MKI67, DDIT3, MIR632, TRIM56, CRIPT, STAT2, G2E3, SMC2, SNORA71E, HAUS8, SLC7A5P1, METTL1, SMPD4, EIF4A2, PUSL1, FLJ42627, MIR4485, VMAC, H3C13, ZNF771, ZEB1-AS1, GLTPD2, SNAR-A7,
NSUN5, CASP9, AP1G1, HNF1A, FANCM, SMG1, PMS2P3, CARD8-AS1, CDC42EP1, ISOC1, DPH5, FIRRM, SYNJ2BP, KIF4A, NIPA2, MYBL1, ZRANB3, TSSK6, TRAPPC13, MRPL33, EIF1AD, SNORD18A, SULT1A4, DDX27, CXXC5,
DNAAF2, ACTG1, RPS27A, APOBEC3F, PTPN6, RER1, SNORA67, RBM4, KLHL12, GALM, MBTD1, LYZ, BLCAP, MIR4784, TTPAL, KIAA0232, LOC728323, ZBTB40, MRPS21, MBD6, NME7, CASP3, FLCN, SNRNP200, NHERF1,
H2BC20P, WDR35, GGH, PCYT2, ERMARD, KAT2B, GRK4, UBQLN1, OTUB1, PTPN11, PCNA-AS1, BOP1, DNAAF8, EEF1G, C6orf52, CYP20A1, TBL1X, GPR137, DUSP6, VPS33B, DNAAF11, SIRT4, ZBTB49, ANAPC1, EOLA1,
NOLC1, MYC, TPP2, HRH3, MCCC1, SPTSSA, RPF1, TBCCD1, TARS2, NUBPL, SNX24, HERC2, PRKDC
